Dipodomys stephensi: curated Gene Ontology annotations
Source: UniProt-GOA
Evidence codes: ISS sequence or structural similarity

mitochondrial inner membrane (cellular component, GO:0005743)
- MT-CYB (Cytochrome b): located in, ISS
